# Smith-Lemli-Opitz Syndrome (SLOS)

Organism: Rattus norvegicus
Source: PathWhiz, Enrichment Map gene sets
Note: members projected from human orthologs

Genes (19):
Dhcr24 Msmo1 Fdps Hmgcr Mvd Lss Tm7sf2 Sqle Lipa Acat2 Idi1 Pmvk Cyp51 Ggps1 Hsd17b7 Soat1 Ebp Fdft1 Sc5d

Identifier: PW000095
